Organism: Rattus norvegicus
Source: Rat Genome Database disease ontology annotations
Evidence codes: ISO sequence orthology

Genes annotated directly (1):
- Krt5 (keratin 5): ISO from OMIM; ISO from ClinVar PMID:20199538

Disease: Generalized Severe Epidermolysis Bullosa Simplex 2A
An autosomal dominant skin disorder characterized by extensive intraepidermal blistering after minor mechanical stress since birth with herpetiform marginal spreading and central healing. Caused by heterozygous mutation in the KRT5 gene on chromosome 12q13. (OMIM)
Identifier: DOID:9002815
Synonyms: EBS2A; epidermolysis bullosa simplex 2A, Dowling-Meara type
Parent terms: is a epidermolysis bullosa simplex
